GO term: positive regulation of activated T cell proliferation
Species: Xenopus tropicalis
Database: Gene Ontology annotations
Description: Any process that activates or increases the rate or extent of activated T cell proliferation.
Identifier: GO:0042104
Synonyms: positive regulation of activated T lymphocyte proliferation; positive regulation of activated T-cell proliferation; positive regulation of activated T-lymphocyte proliferation; up regulation of activated T cell proliferation; up-regulation of activated T cell proliferation; upregulation of activated T cell proliferation
Parent terms: is a positive regulation of T cell proliferation; is a regulation of activated T cell proliferation
Regulates: positively regulates activated T cell proliferation
Aspect: biological process
Evidence codes: IBA biological aspect of ancestor

Genes annotated directly (2):
- igf2 (insulin like growth factor 2): involved in, IBA
- igf3 (insulin-like growth factor 3): involved in, IBA
